Compound: mafenide
Species: Homo sapiens
Database: DSigDB
Evidence: approved drug, PubChem bioassay activity

Targets (10):
- CA14 (carbonic anhydrase 14): Ki 3.2 uM
- CA6 (carbonic anhydrase 6): Ki 4.8 uM
- CA9 (carbonic anhydrase 9): Ki 0.103 uM
- CA4 (carbonic anhydrase 4): Ki 2.8 uM; Ki 8.6 uM
- CA5A (carbonic anhydrase 5A): IC50 27.6 uM; Ki 27.6 uM
- CA7 (carbonic anhydrase 7): Ki 0.075 uM
- CA12 (carbonic anhydrase 12): Ki 0.0003 uM
- CA2 (carbonic anhydrase 2): Ki 0.17 uM; IC50 4.0 uM; Ki 17.1 uM
- CA5B (carbonic anhydrase 5B): Ki 12.3 uM
- CA1 (carbonic anhydrase 1): Ki 25.0 uM
